Gene list: MP_SHORT_ROSTRAL_CAUDAL_AXIS
Species: Mus musculus
Database: MSigDB 2026.2.Mm, Mammalian Phenotype Ontology
Description: length reduction or truncation of the axis that runs from the head to the tail of the body
Exact source: MP:0012173

Members (17):
Bmp7 Cripto Fgfr2 Fn1 Furin Itga5 Lmo2 Mixl1 Plpp3 Psen1 Rpl10a Strip1 Tcf15 Trim28 Txnrd1 Vcl Zfp568
